BHLHE41 (Homo sapiens): relations recorded in MSigDB transcription factor motif sets

BHLHE41 has its expression controlled by AHR; ARNT [PMID 12354771]; ATP12A; CUX1; DBP; HIF1A [PMID 12354771]; HNF1A; KAT2B; LHX3; MAX; MAZ; MYC; ONECUT1; POU3F1; PPARA; SMAD3; SP1; TCF3; VDR; VSX1; ZEB1.